Cell type: Adipocytes, bone marrow
Species: Homo sapiens
Database: Human Reference Atlas ASCT+B tables
Located in: Bone marrow
Organ: bone marrow

Gene markers (4):
- ADIPOQ (adiponectin, C1Q and collagen domain containing)
- FABP4 (fatty acid binding protein 4)
- LIPE (lipase E, hormone sensitive type)
- PLIN1 (perilipin 1)

Protein markers (2):
ADIPOQ, Perilipin
